Organism: Drosophila melanogaster
Source: Gene Ontology annotations
Aspect: cellular component
Evidence codes: IBA biological aspect of ancestor

Genes annotated directly (2):
- dysc (dyschronic): part of, IBA
- CG5921 (uncharacterized protein): part of, IBA

GO term: stereocilia ankle link complex
A complex of proteins that connect growing stereocilia in developing cochlear hair cells, composed of Vlgr1, usherin, vezatin, and whirlin.
Identifier: GO:0002142
Parent terms: is a protein-containing complex; part of stereocilia ankle link
